Endothelial cells, Vagal Sensory Neurons
Mus musculus, singleCellBase

Papers: Genetic Identification of Vagal Sensory Neurons That Control Feeding
Tissue: Vagal Sensory Neurons

Markers, PMID 31730854 (4):
- Emcn (endomucin)
- Cdh5 (cadherin 5)
- Ecscr (endothelial cell surface expressed chemotaxis and apoptosis regulator)
- Igfbp7 (insulin-like growth factor binding protein 7)

Markers, PMID 31730854 (4):
Cdh5, Ecscr, Emcn, Igfbp7
